Organism: Mus musculus
Source: miEAA, NPInter mature

microRNAs (12):
- mmu-miR-1192
- mmu-miR-134-5p
- mmu-miR-329-3p
- mmu-miR-342-3p
- mmu-miR-362-5p
- mmu-miR-374c-5p
- mmu-miR-381-3p
- mmu-miR-497a-5p
- mmu-miR-5127
- mmu-miR-532-5p
- mmu-miR-539-3p
- mmu-miR-544-5p

microRNA set: NONMMUG034071
